Compounds and their targets, Probes & Drugs
Organism: Homo sapiens

PD140331: KDR (covalent; biochemical pActivity 6.42)
PD140326: KDR (covalent; biochemical pActivity 6.43)
PD140328: KDR (covalent; biochemical pActivity 6.44)
PD140309: KDR (covalent; biochemical pActivity 6.58)
PD140288: KDR (covalent; biochemical pActivity 6.59)
PD140294: KDR (covalent; biochemical pActivity 6.62)
PD140324: KDR (covalent; biochemical pActivity 6.71)
PD140304: KDR (covalent; biochemical pActivity 6.72)
PD140298: KDR (covalent; biochemical pActivity 6.89; cellular pActivity 8.3)
PD140297: KDR (covalent; biochemical pActivity 6.8; cellular pActivity 8.52)
PD140329: KDR (covalent; biochemical pActivity 6.93)
PD140311: KDR (covalent; biochemical pActivity 6.94; cellular pActivity 6.34)
PD140296: KDR (covalent; biochemical pActivity 6.97; cellular pActivity 6.71)
PD140291: KDR (covalent; biochemical pActivity 7.01)
PD140321: KDR (covalent; biochemical pActivity 7.07)
PD140286: KDR (covalent; biochemical pActivity 7.17)
PD140289: KDR (covalent; biochemical pActivity 7.22)
PD140316: KDR (covalent; biochemical pActivity 7.22)
PD140299: KDR (covalent; biochemical pActivity 7.24)
PD140319: KDR (covalent; biochemical pActivity 7.27)
PD140325: KDR (covalent; biochemical pActivity 7.39)
PD140292: KDR (covalent; biochemical pActivity 7.49; cellular pActivity 6.06)
PD140330: KDR (covalent; biochemical pActivity 7.53)
PD140295: KDR (covalent; biochemical pActivity 7.54)
PD140323: KDR (covalent; biochemical pActivity 7.58; cellular pActivity 6.27)
PD140313: KDR (covalent; biochemical pActivity 7.61; cellular pActivity 6.67)
PD140300: KDR (covalent; biochemical pActivity 7.78)
PD140301: KDR (covalent; biochemical pActivity 7.8)
PD140318: KDR (covalent; biochemical pActivity 7.86)
PD140322: KDR (covalent; biochemical pActivity 7.86)
PD140564: KDR (covalent; biochemical pActivity 8.0)
PD140285: KDR (covalent; biochemical pActivity 8.05)
PD140315: KDR (covalent; biochemical pActivity 8.13)
PD140310: KDR (covalent; biochemical pActivity 8.18; cellular pActivity 6.51)
PD140317: KDR (covalent; biochemical pActivity 8.24; cellular pActivity 6.48)
PD140314: KDR (covalent; biochemical pActivity 8.28)
PD140302: KDR (covalent; biochemical pActivity 8.29; cellular pActivity 6.33)
PD140307: KDR (covalent; biochemical pActivity 8.32)
PD140306: KDR (covalent; biochemical pActivity 8.43; cellular pActivity 6.72)
PD140566: KDR (covalent; biochemical pActivity 8.52; cellular pActivity 6.1)
